Organism: Rattus norvegicus
Source: Gene Ontology annotations
Aspect: molecular function
Evidence codes: IBA biological aspect of ancestor; IDA direct assay; IEA electronic annotation; ISO sequence orthology; ISS sequence or structural similarity

Genes annotated directly (7):
- Adap2 (ArfGAP with dual PH domains 2): enables, IDA PMID:12018390
- Dapp1 (dual adaptor of phosphotyrosine and 3-phosphoinositides 1): enables, IBA; IEA; ISO
- Gab2 (GRB2-associated binding protein 2): enables, ISS; ISO
- Phlda3 (pleckstrin homology-like domain, family A, member 3): enables, ISS; ISO
- Plekha4 (pleckstrin homology domain containing A4): enables, IBA; IEA; ISO
- Ttpa (alpha tocopherol transfer protein): enables, ISS; ISO
- Zfyve1 (zinc finger FYVE-type containing 1): enables, IBA; IEA; ISO

Genes annotated directly: enables, ISO (14):
Akt1 Anxa8 Commd1 Fchsd2 Hip1 Irgm Kif16b Mapkap1 Obscn Pla2g4e Plekha2 Sestd1 Sh3pxd2a Washc2c

Genes annotated directly: enables, IEA; ISO (9):
- Rag2 (recombination activating 2)
- Rs1 (retinoschisin 1)
- Arap3 (ArfGAP with RhoGAP domain, ankyrin repeat and PH domain 3)
- Plek2 (pleckstrin 2)
- Ncf1 (neutrophil cytosolic factor 1)
- Hip1r (huntingtin interacting protein 1 related)
- Myo1g (myosin IG)
- Plekha1 (pleckstrin homology domain containing A1)
- Plek (pleckstrin)

GO term: phosphatidylinositol-3,4-bisphosphate binding
Binding to phosphatidylinositol-3,4-bisphosphate, a derivative of phosphatidylinositol in which the inositol ring is phosphorylated at the 3' and 4' positions.
Identifier: GO:0043325
Parent terms: is a phosphatidylinositol bisphosphate binding
